Organism: Homo sapiens
Source: Enrichr library PhenGenI Association 2021
Set type: genes mapped to variants associated with a trait
Resource: https://www.ncbi.nlm.nih.gov/gap/phegeni

Genes (28):
ALPK3 ANGPT2 BDP1P CACNA1C CLDN23 DAPK1 DCP1B DOCK1 DOK6 GAPDHP71 IL17F ISCA1P6 KICS2 LINC00113 LINC01029 MAPK10 MCPH1 MGAT5 NCKAP5 NCSTNP1 NIPSNAP3A NSG2 OSBP2 PDE4D PRAG1
PRB2 RPL22P7 TGFBI

Set: Gemcitabine
